Relations of Homo sapiens MSH3 in curated interaction databases, through Pathway Commons

MSH3 interacts with ACE2 (BioGRID) [PMID 34709727]; ANPEP (BioGRID) [PMID 34709727]; APLF (IntAct/BioGRID) [PMID 28514442, 33961781]; ATG9A (BioGRID) [PMID 34369648]; ATR (BioGRID) [PMID 26212458]; BARD1 (BioGRID) [PMID 11498787]; BRCA1 (BioGRID) [PMID 11498787, 14578343]; BRD3 (BioGRID) [PMID 30554943]; BRD4 (BioGRID) [PMID 32416067]; C9orf78 (BioGRID) [PMID 35241646]; CCNF (BioGRID) [PMID 36114006]; CDC42 (IntAct/BioGRID) [PMID 26496610]; CENPA (BioGRID) [PMID 34079125]; CLEC4D (BioGRID) [PMID 34709727]; CLEC4E (BioGRID) [PMID 34709727]; COIL (BioGRID) [PMID 34079125]; COX8A (BioGRID) [PMID 34079125]; CTAGE1 (IntAct/BioGRID) [PMID 30021884]; CTDP1 (IntAct/BioGRID) [PMID 31240132]; CTSL (BioGRID) [PMID 34709727]; CUL7 (BioGRID) [PMID 31343991]; DDA1 (BioGRID) [PMID 37689310]; DPP4 (BioGRID) [PMID 34709727]; EMX2 (BioGRID) [PMID 33961781]; ERG (IntAct) [PMID 35914814].
MSH3 interacts with EXO1 (BIND/BioGRID/HPRD) [PMID 11427529]; FOXA1 (IntAct/BioGRID) [PMID 25609649]; FURIN (BioGRID) [PMID 34709727]; H2AC4 (BioGRID) [PMID 33961781]; H2AC8 (BioGRID) [PMID 33961781]; H2BC10 (BioGRID) [PMID 34079125]; H2BC4 (BioGRID) [PMID 34079125]; H2BC6 (BioGRID) [PMID 34079125]; H2BC7 (BioGRID) [PMID 34079125]; H2BC8 (BioGRID) [PMID 34079125]; H2BC9 (IntAct/BioGRID) [PMID 30021884]; H3-3A (BioGRID) [PMID 36089195]; H3-3B (BioGRID) [PMID 36089195]; H3C1 (IntAct/BioGRID) [PMID 29568061, 33961781, 36089195]; H3C10 (IntAct/BioGRID) [PMID 29568061, 33961781, 36089195]; H3C11 (IntAct/BioGRID) [PMID 29568061, 33961781, 36089195]; H3C12 (IntAct/BioGRID) [PMID 29568061, 33961781, 36089195]; H3C2 (IntAct/BioGRID) [PMID 29568061, 33961781, 36089195]; H3C3 (IntAct/BioGRID) [PMID 29568061, 33961781, 36089195]; H3C4 (IntAct/BioGRID) [PMID 29568061, 33961781, 36089195]; H3C6 (IntAct/BioGRID) [PMID 29568061, 33961781, 36089195]; H3C7 (IntAct/BioGRID) [PMID 29568061, 33961781, 36089195]; H3C8 (IntAct/BioGRID) [PMID 29568061, 33961781, 36089195]; H4C1 (BioGRID) [PMID 27248496, 30804502]; H4C11 (BioGRID) [PMID 27248496, 30804502].
MSH3 interacts with H4C12 (BioGRID) [PMID 27248496, 30804502]; H4C13 (BioGRID) [PMID 27248496, 30804502]; H4C14 (BioGRID) [PMID 27248496, 30804502]; H4C15 (BioGRID) [PMID 27248496, 30804502]; H4C16 (BioGRID) [PMID 27248496, 30804502]; H4C2 (BioGRID) [PMID 27248496, 30804502]; H4C3 (BioGRID) [PMID 27248496, 30804502]; H4C4 (BioGRID) [PMID 27248496, 30804502]; H4C5 (BioGRID) [PMID 27248496, 30804502]; H4C6 (BioGRID) [PMID 27248496, 30804502]; H4C8 (BioGRID) [PMID 27248496, 30804502]; H4C9 (BioGRID) [PMID 27248496, 30804502]; HDAC6 (BioGRID) [PMID 24882211]; HUS1 (BioGRID) [PMID 20188637]; IFITM1 (BioGRID) [PMID 34709727]; IFITM3 (BioGRID) [PMID 34709727]; IKBKG (IntAct/BioGRID) [PMID 26496610]; KARS1 (BioGRID) [PMID 26344197]; KATNB1 (BioGRID) [PMID 22939629]; LMO2 (IntAct/BioGRID) [PMID 28514442, 33961781]; LTO1 (BioGRID) [PMID 22939629]; MAD2L2 (BioGRID) [PMID 30154076]; MCM9 (BioGRID) [PMID 26300262, 26870752]; MECOM (BioGRID) [PMID 23858473]; MLH1 (IntAct/BioGRID) [PMID 17148452, 25416956, 29892012, 31515488, 34469738].
MSH3 interacts with MSH2 (BIND/IntAct/DIP/BioGRID/HPRD) [PMID 8805365, 8942985, 9774676, 10029069, 14657349, 16025128 and 6 more]; MSH6 (BioGRID) [PMID 22939629]; MTPN (BioGRID) [PMID 33961781]; MYC (IntAct/BioGRID) [PMID 17314511, 29467282]; NTRK1 (BioGRID) [PMID 25921289]; NUPR1 (BioGRID) [PMID 32780723]; NXF1 (BioGRID) [PMID 29395067]; OTUD7B (BioGRID) [PMID 22939629]; PARP1 (BioGRID) [PMID 34079125]; PCNA (BIND/IntAct/BioGRID/HPRD) [PMID 11005803, 11274057, 12171929, 25416956, 32296183]; PIK3CB (BioGRID) [PMID 35831314]; PIWIL2 (BioGRID) [PMID 35831314]; PLEKHA4 (BioGRID) [PMID 31091453]; PMS2 (BioGRID) [PMID 17148452]; RAD1 (BioGRID) [PMID 20188637]; RAD9A (BioGRID) [PMID 20188637]; RCHY1 (BioGRID) [PMID 21988832]; RHOF (BioGRID) [PMID 31871319]; RPA1 (BioGRID) [PMID 22939629, 24332808, 26212458]; RPA2 (BioGRID) [PMID 24332808, 26212458]; RPA3 (BioGRID) [PMID 24332808]; RPA4 (BioGRID) [PMID 19468048]; SLC39A9 (IntAct/BioGRID) [PMID 28514442, 33961781]; SLX4 (IntAct/BioGRID) [PMID 19596235, 31495888, 37071664]; SMARCAD1 (BioGRID) [PMID 21549307].
MSH3 interacts with SNX8 (BioGRID) [PMID 26344197]; SPDL1 (BioGRID) [PMID 30258100]; STAU1 (BioGRID) [PMID 30948266]; SUMO2 (BioGRID) [PMID 32786267]; SYVN1 (BioGRID) [PMID 35334159]; TERF2IP (BioGRID) [PMID 34079125]; TIPARP (BioGRID) [PMID 35439318]; TLK2 (IntAct) [PMID 33323470]; TLR9 (BioGRID) [PMID 30277474]; TMPRSS11B (BioGRID) [PMID 34709727]; TMPRSS2 (BioGRID) [PMID 34709727]; TOP3B (BioGRID) [PMID 34709727]; TRIM28 (BioGRID) [PMID 29955894]; TRIM29 (BioGRID) [PMID 26095369]; TRIM67 (BioGRID) [PMID 36215168]; TSC22D2 (BioGRID) [PMID 27337956]; UHRF2 (BioGRID) [PMID 27114453]; VIRMA (BioGRID) [PMID 29507755]; WDR76 (BioGRID) [PMID 27248496, 31353912]; XPA (BioGRID) [PMID 19468048]; ZNF330 (BioGRID) [PMID 34079125]; ZRANB1 (BioGRID) [PMID 35944360]; ZSCAN26 (IntAct/BioGRID) [PMID 26496610].
MSH3 is in a complex with MSH2 (IntAct/CORUM) [PMID 8805365, 8942985, 14681455].